# Myelin sheath

Organism: Homo sapiens
Source: Enrichr library Jensen COMPARTMENTS
Set type: proteins located in a subcellular compartment
Resource: http://compartments.jensenlab.org/

Genes (164):
INA, CNP, PLLP, ACTG1, PALS1, GDI2, MARVELD2, CANX, STXBP1, SUCLA2, MDH1, ACTB, STX4, ITPR3, VCP, MOBP, CA13, UQCRFS1, MYO1D, PITPNA, GJC3, TCP1, YWHAG, BCL2, CLDN11,
DLST, STIP1, ACTR1A, ATP1B1, WDR1, GNB4, ATP5F1C, PDHA1, SLC25A3, IDH3A, TPPP, SYN1, HSPA8, TUBB4A, ALB, GNAO1, GNB2, ATP6V1A, VDAC1, HSPD1, TKT, MBP, PMP2, PKM, TAGLN3,
GFAP, SERINC5, AKR1B1, DPYSL2, PHB1, RAP1A, NAPA, SOD1, GPI, ATP1A2, CA2, EZR, MYH14, COX5A, MIF, PRXL2B, SEPTIN4, HSPA9, GNB5, TUBA1B, THY1, NDUFA10, TUFM, CNTN1, SLC25A5,
HSPA5, SEPTIN2, NFASC, MPZ, ARF6, SCRIB, HSP90AA1, HSPA2, GOT2, SEPTIN8, PTEN, UQCRC1, CDC42, NDUFV2, CCT2, PRKCI, CNRIP1, PDCD6IP, ATP6V1B2, ENO2, UQCRC2, MDH2, VDAC2, PHGDH, RDX,
EHD3, NME1-NME2, ATP5F1A, DLD, GJC2, TSPAN2, MPDZ, JAM3, CNTNAP1, CRYAB, ERBB2, NCMAP, RALA, PLP1, TUBB4B, ANXA2, ATP1A1, SNAP25, CCT5, SDHA, FSCN1, ERMN, SRD5A1, MSN, NDUFS1,
NDUFS3, ATP5F1B, CCT3, DLAT, MAG, GNB1, NEFH, SIRT2, CKB, SLC25A4, PRDX1, NSF, ACO2, LDHB, NDRG1, ITGB1, IMMT, PLCB1, PRKCZ, NAPG, EEF1A2, CNTN2, EXOC4, ATP1A3, GLUL,
TUBA1A, DLG1, NME2, PGAM1, CD59, KCNJ11, PDIA3, SLC25A12, PMP22, PRDX3, PACSIN1, DNM1, UCHL1, GDI1
